Guttmacher syndrome
Mus musculus, Alliance of Genome Resources disease annotations

A syndrome characterized by preaxial deficiencies of the hands and feet, postaxial polydactyly of the hands, and hypospadias that has material basis in heterozygous mutation in the HOXA13 gene on chromosome 7p15.2.

Identifier: DOID:0111544
Synonyms: autosomal dominant preaxial deficiency, postaxial polydactyly, and hypospadias; preaxial deficiency, postaxial polydactyly and hypospadias; preaxial deficiency-postaxial polydactyly-hypospadias syndrome
Parent terms: is a autosomal dominant disease; is a hypospadias; is a syndrome; is a Postaxial Polydactyly; is a Preaxial Polydactyly; is a Multiple Abnormalities
Evidence codes: IEA electronic annotation

Associated genes (1):
- Hoxa13 (homeobox A13): implicated via orthology, IEA based on HOXA13 (Hsa)
